# Infantile hypertrophic pyloric stenosis

Organism: Homo sapiens
Source: Harmonizome dataset GWAS Catalog SNP-Phenotype Associations
Set type: phenotype
Association: gene-phenotype associations by manual GWAS curation
Measurement: genetic association by data aggregation from genome-wide association and other genetic association studies

This condition is caused by diffuse hypertrophy and hyperplasia of the smooth muscle of the antrum of the stomach and pylorus. It usually occurs in infants aged 2-8 weeks. The pyloric muscle hypertrophy results in narrowing of the pyloric canal, which can then become easily obstructed. Genetic studies have identified susceptibility loci for infantile hypertrophic pyloric stenosis (IHPS) and molecular studies have concluded that smooth muscle cells are not properly innervated in this condition. (Experimental Factor Ontology, EFO_0004707)

Genes (2):
APOA1, SIK3

Link: https://www.ebi.ac.uk/gwas/search?query=Infantile hypertrophic pyloric stenosis
